Sorex longirostris: curated Gene Ontology annotations
Source: UniProt-GOA
Evidence codes: ISS sequence or structural similarity

mitochondrial inner membrane (cellular component, GO:0005743)
- MT-CYB (Cytochrome b): located in, ISS
